Therapeutic Target Database, patented-recorded target

Drugs by highest clinical status
Patented: 2,2-dimethylbenzopyran derivative 2 (inhibitor); Oligooxopiperazine derivative 1 (inhibitor); 2,2-dimethylbenzopyran derivative 3 (inhibitor); Triptolidenol analog 1 (inhibitor); Aromatic and heteroaryl compound 1 (inhibitor); Steroid derivative 4 (inhibitor); PMID26882240-Compound-32 (inhibitor); Imidazo [1,2-a]pyridine compound 1 (inhibitor); PMID26882240-Compound-7 (inhibitor); PMID26882240-Compound-4 (inhibitor); Tlouidine sulfonamide derivative 1 (inhibitor); PMID26882240-Compound-15 (inhibitor); Steroid derivative 2 (inhibitor); Benzanilide compound 2 (inhibitor); Steroid derivative 3 (inhibitor); Benzanilide compound 1 (inhibitor); Steroid derivative 1 (inhibitor); PMID26882240-Compound-3 (inhibitor); Alkaloid derivative 4 (inhibitor); Peptidomimetic analog 7 (inhibitor); Cyclic octapeptide derivative 1 (inhibitor); Benzene sulfonamide derivative 8 (inhibitor); Matairesinol derivative 1 (inhibitor); PMID26882240-Compound-6 (inhibitor); 2,2-dimethylbenzopyran derivative 1 (inhibitor); PMID26882240-Compound-2 (inhibitor); Aryl methoxyacrylate derivative 1 (inhibitor); PMID26882240-Compound-14 (inhibitor); Aryl carbamate analog 1 (inhibitor); Aryl methoxyacrylate derivative 2 (inhibitor); PMID26882240-Compound-8 (inhibitor); PMID26882240-Compound-1 (inhibitor)

Synonyms: HIF-1
Target: Hypoxia-inducible factor 1 (HIF-1)
